Set: glycosuria
Species: Homo sapiens
Database: Harmonizome dataset HPO Gene-Disease Associations
Description: An increased concentration of glucose in the urine. (Human Phenotype Ontology, HP_0003076)
Link: http://compbio.charite.de/hpoweb/showterm?id=HP:0003076
Set type: phenotype
Association: gene-phenotype associations by mapping disease genes to disease phenotypes
Measurement: association by data aggregation

Genes (24):
ALDOB ATP7B CLCN5 COA5 COX10 COX14 COX20 COX6B1 CTNS EHHADH ETFA ETFB ETFDH FAN1 FASTKD2 GATA6 HNF1B PET100 SLC16A12 SLC2A2 SLC34A1 SLC5A1 SLC5A2 TACO1
